hypoparathyroidism-deafness-renal disease syndrome
Rattus norvegicus, Rat Genome Database disease ontology annotations

A chromosomal deletion syndrome that is characterized by autosomal dominant inheritance of hypoparathyroidism, sensorineural deafness and progressive renal failure and that has material basis in chromosome deletion that results in haploinsufficiency of the GATA3 gene on chromosome 10p14.

Identifier: DOID:0060878
Synonyms: Barakat syndrome; GATA3-RELATED CONDITION; HDR; HDRS; HDR syndrome; hypoparathyroidism, sensorineural deafness, and renal disease
Parent terms: is a chromosomal deletion syndrome; is a sensorineural hearing loss; is a hypoparathyroidism; is a nephrosis
Evidence codes: ISO sequence orthology; ISS sequence or structural similarity

Genes annotated directly (1):
- Gata3 (GATA binding protein 3): ISO from OMIM; ISO from ClinVar PMID:10935639; ISO from CTD PMID:20006695; 1 more
